Organism: Mus musculus
Source: miEAA, TransmiR Transcription factors precursor

microRNAs (45):
mmu-mir-3086, mmu-mir-23b, mmu-mir-3971, mmu-mir-7000, mmu-mir-9769, mmu-mir-27b, mmu-mir-8094, mmu-mir-6929, mmu-mir-7068, mmu-mir-93, mmu-mir-106b, mmu-mir-7052, mmu-mir-8090, mmu-mir-1970c, mmu-mir-7064, mmu-mir-7049, mmu-mir-101c, mmu-mir-7220, mmu-mir-7665, mmu-mir-7045, mmu-mir-872, mmu-mir-212, mmu-mir-130c, mmu-mir-25, mmu-mir-92b,
mmu-mir-7001, mmu-mir-24-1, mmu-mir-6934, mmu-mir-702, mmu-mir-6418, mmu-mir-6903, mmu-mir-709, mmu-mir-1271, mmu-mir-3099, mmu-mir-207, mmu-mir-339, mmu-mir-148b, mmu-mir-6975, mmu-mir-12182, mmu-mir-7670, mmu-mir-132, mmu-mir-6367, mmu-mir-681, mmu-mir-7047, mmu-mir-6982

microRNA set: Rfx2
